Organism: Homo sapiens
Source: miEAA, miRTarBase mature

microRNAs (47):
- hsa-miR-6733-5p
- hsa-miR-20a-5p
- hsa-miR-1287-5p
- hsa-miR-4689
- hsa-miR-302c-3p
- hsa-miR-764
- hsa-miR-206
- hsa-miR-8066
- hsa-miR-520c-3p
- hsa-miR-520b-3p
- hsa-miR-17-5p
- hsa-miR-125a-3p
- hsa-miR-5702
- hsa-miR-302d-3p
- hsa-miR-613
- hsa-miR-1913
- hsa-miR-4294
- hsa-miR-4316
- hsa-miR-18a-3p
- hsa-miR-3934-5p
- hsa-miR-106a-5p
- hsa-miR-526b-3p
- hsa-miR-106b-5p
- hsa-miR-512-3p
- hsa-miR-20b-5p
- hsa-miR-1294
- hsa-miR-6739-5p
- hsa-miR-6858-5p
- hsa-miR-302e
- hsa-miR-1-3p
- hsa-miR-93-5p
- hsa-miR-520e-3p
- hsa-miR-520a-3p
- hsa-miR-373-3p
- hsa-miR-4784
- hsa-miR-324-3p
- hsa-miR-302a-3p
- hsa-miR-6128
- hsa-miR-346
- hsa-miR-519d-3p
- hsa-miR-372-3p
- hsa-miR-3135b
- hsa-miR-302b-3p
- hsa-miR-3150b-3p
- hsa-miR-3153
- hsa-miR-4668-5p
- hsa-miR-520d-3p

microRNA set: BSCL2
